Structure: loop of Henle thin limb
Species: Mus musculus
Database: Alliance of Genome Resources curated wild-type expression
Identifier: EMAPA:35515
Parent terms: part of loop of Henle
Aspect: anatomical structure

Genes expressed here (2):
- Eda2r (ectodysplasin A2 receptor): (TS28, immunohistochemistry) PMID:40650197
- Spp1 (secreted phosphoprotein 1): (TS28, RNA in situ) PMID:18618131
